Organism: Homo sapiens
Source: ChEA3 tissue library, brain
Content: genes co-expressed with the factor in samples of this tissue

Co-expressed genes (300):
MTCL2, DAB2IP, ATN1, PRRC2A, TNXB, MTSS2, NISCH, SKI, CIC, NFIX, GABRA6, TLE2, MEGF8, TSPAN9, CBLN3, ZC3H7B, PKD1, GRM4, PLXNB2, IL16, ABLIM1, GRIN2C, PKD1P1, FAT2, MLLT6,
NUMA1, NRXN2, TNPO2, PRRC2B, NPIPA1, ATP1B2, TPCN1, NXPH3, PLXNB1, NLGN2, PRR12, MCF2L, LENG8, MAPK8IP3, SREBF2, LRP1, RELN, SCAF1, POLR2A, ACAP3, MAPKBP1, PRR35, CLIP2, MGRN1, OBSCN,
CADM4, CDC42BPG, KMT2D, PPFIA4, CACNG7, TIAM1, CCDC85C, FAM131B, SLC9A3, PLEKHG5, RP11-958N24.1, GIGYF1, LCN8, TMEM151B, APC2, SLC22A31, GABRD, MDGA1, GDI1, ZSWIM8, MTCL1, KCNC3, PCDHGC3, CAMKK2, KCNC1,
UBA1, GNG13, TUBGCP6, TTYH3, MINK1, SAMD14, SPEG, KCNK9, CELSR2, ANAPC2, CHGB, PLK5, SHISA8, PHLDB1, HID1, AC138969.4, NCOR2, GRIK5, ADD1, BARHL2, ZIC1, SPOCK1, TMEM63C, PACS2, ARHGAP23,
RUSC2, KLC2, MAP4, CHN2, GPSM1, SPOCK2, GRK2, WSCD2, RP11-1212A22.1, AVPR2, PIP5K1C, TUBB4A, BCL6, CRTC1, SBF1, KCTD2, NRIP2, TLE5, SPTB, SNRNP70, INTS1, SYNGAP1, RUSF1, CLSTN3, SLC8A2,
PRKCSH, RAI1, TMEM94, DMPK, IRF2BP1, DDX17, PITPNM1, SRCIN1, CHRD, NACC2, DAO, PLCG1, ADGRL1, GRINA, IQSEC3, PSAP, PRAG1, SYMPK, NPTX1, RERE, HIPK2, DOC2B, ARHGEF10L, PDZD4, CALCOCO1,
AJM1, ZIC4, SHANK1, PER1, SPTBN2, SCRT1, SRCAP, SEMA3G, CSDC2, PPP2R5B, ABTB1, UPF1, PEA15, SLC1A6, ATP6AP1, PACS1, TOM1L2, CTIF, MAZ, ZP2, PRR36, SUN2, MT-ND2, BARHL1, WNK2,
ABCA2, RHOB, GABBR1, GGT7, BTBD2, RXRB, CCDC88B, LRRC4B, CBX7, EN2, LLGL1, NYAP1, LMTK3, GNB1, DTX3, RGS11, EPN2, WASH5P, TESK1, PKD1P6, PSD2, ZER1, SDC3, CYP26B1, TAOK2,
LMAN1L, RP5-1187M17.10, ARHGEF17, PRRT2, ZSCAN18, ITPKB, FKBP8, IGLON5, IDUA, ZNF865, SRRM2, TSSK5P, DLG4, PCDHGC4, H1-0, TNRC18, MT-ND4L, CLSTN1, NR1D1, NRBP2, ARHGAP33, ITM2B, CLIP3, APLP2, COL27A1,
AP2A1, PLCH2, DGCR2, ATG2A, CA4, ZBTB4, DNAJB2, NYNRIN, ABLIM3, APLP1, ATP1A3, BAG6, SLC22A17, CDH22, APBB1, ENO2, STX1B, NEURL4, TLR9, OBSL1, CNTNAP1, ANK1, MAST1, KLF9, MT-ND5,
EEF1A2, FAM168A, PDIA2, MEF2D, PVALB, FBRS, GNAS, KIF1A, PHF1, KIFC2, GRAMD1B, GPR162, MPRIP, TNK2, STAT5B, WNK1, SCN1B, NDRG2, AP1G2, THRA, KNDC1, CRTAM, MECP2, HDAC5, MADD,
CTSF, ATP1A1, LAMA5, SYT2, TBC1D9B, ZMIZ2, AC000078.5, SELENON, MT-CO1, CPSF1, MT-ND4, TMEM259, ARFGAP1, GNAO1, PTPRS, CAMTA2, WBP2, USF2, MICAL3, RAVER1, LTBP3, NIPAL3, ABAT, CAMSAP3, GTF2IP4

Transcription factor: CUX1 (cut like homeobox 1)
